Organism: Caenorhabditis elegans
Source: WormBase development annotations

Genes expressed at this stage: WBPaper00040986 (56):
tbx-8, F21D5.9, pal-1, ceh-41, lsy-27, elt-1, ama-1, rbm-26, attf-4, myrf-2, sdz-28, alr-1, pgp-3, zip-8, gadr-1, nhr-68, lin-39, nhr-69, ges-1, cnd-1, unc-130, nhr-23, fkh-4, ceh-6, C25D7.10,
nhr-171, glp-1, C50F7.5, egl-5, mnm-2, cep-1, nfyb-1, ceh-16, nhr-49, moe-3, mab-5, eor-1, ttx-3, ceh-21, nhr-25, dhhc-10, saeg-2, lin-26, die-1, ceh-43, tps-2, elt-6, rad-54.L2, pha-4, cdc-5L,
dsl-1, madf-10, egl-27, sup-37, R144.3, swsn-7

Life stage: 494 min post first-cleavage Ce
The time period encompassing the 494th minute post first cleavage at 20 Centigrade with respect to Sulston's lineage tree.
Identifier: WBls:0000605
Parent terms: is a occurrent; is a C. elegans life stage occurring during 2-fold embryo; part of 2-fold embryo Ce
